Organism: Homo sapiens
Source: Enrichr library BioPlex 2017
Set type: proteins that physically interact with the named protein or belong to its complex
Resource: http://bioplex.hms.harvard.edu/

Genes (26):
A4GALT AGA ALDH3B2 BMP7 CD55 CDH8 CHRNA9 CPA5 CREB3L1 DDX19B EVA1C FCGR3B GGT5 GPR37 HLA-DQB2 IL1R2 LEFTY1 NAAA NFAM1 OLFM1 PLA2G10 PRSS37 RNASE13 SIGLECL1 SUSD4
TNF

Gene list: LOC100510688
